Organism: Homo sapiens
Source: DisGeNET, all sources
Class: Disease or Syndrome

Score 0.3 or more (9):
- BMPR2 (bone morphogenetic protein receptor type 2)
- SMAD9 (SMAD family member 9)
- BMPR1B (bone morphogenetic protein receptor type 1B)
- KCNK3 (potassium two pore domain channel subfamily K member 3)
- KCNA5 (potassium voltage-gated channel subfamily A member 5)
- EIF2AK4 (eukaryotic translation initiation factor 2 alpha kinase 4)
- SMAD1 (SMAD family member 1)
- SMAD4 (SMAD family member 4)
- TBX4 (T-box transcription factor 4)

Score 0.1 to 0.3 (4):
VIP PPARG ADORA2A TNFSF4

Score below 0.1, mostly text-mined (148):
- ACVRL1 (activin A receptor like type 1)
- SLC6A4 (solute carrier family 6 member 4)
- PAH (phenylalanine hydroxylase)
- TRPC6 (transient receptor potential cation channel subfamily C member 6)
- EDN1 (endothelin 1)
- SLPI (secretory leukocyte peptidase inhibitor)
- BMP2 (bone morphogenetic protein 2)
- HIF1A (hypoxia inducible factor 1 subunit alpha)
- HMGB1 (high mobility group box 1)
- NOS3 (nitric oxide synthase 3)
- VEGFA (vascular endothelial growth factor A)
- ACTB (actin beta)
- CAV1 (caveolin 1)
- ACE (angiotensin I converting enzyme)
- EDNRB (endothelin receptor type B)
- F2R (coagulation factor II thrombin receptor)
- FHL1 (four and a half LIM domains 1)
- HLA-DRB1 (major histocompatibility complex, class II, DR beta 1)
- IL6 (interleukin 6)
- SERPINE1 (serpin family E member 1)
- REN (renin)
- CCL2 (C-C motif chemokine ligand 2)
- TGFB1 (transforming growth factor beta 1)
- TGFBR2 (transforming growth factor beta receptor 2)
- TRPC3 (transient receptor potential cation channel subfamily C member 3)
- PDE5A (phosphodiesterase 5A)
- NOX4 (NADPH oxidase 4)
- RBM45 (RNA binding motif protein 45)
- ACTA2 (actin alpha 2, smooth muscle)
- ADORA2B (adenosine A2b receptor)
- AGT (angiotensinogen)
- ALOX5 (arachidonate 5-lipoxygenase)
- AR (androgen receptor)
- BCL2 (BCL2 apoptosis regulator)
- BDNF (brain derived neurotrophic factor)
- CA9 (carbonic anhydrase 9)
- ENTPD1 (ectonucleoside triphosphate diphosphohydrolase 1)
- CREB1 (cAMP responsive element binding protein 1)
- CTBP1 (C-terminal binding protein 1)
- CTNNB1 (catenin beta 1)
- DCN (decorin)
- DVL2 (dishevelled segment polarity protein 2)
- ELANE (elastase, neutrophil expressed)
- ENG (endoglin)
- ENO1 (enolase 1)
- EPAS1 (endothelial PAS domain protein 1)
- F2RL1 (F2R like trypsin receptor 1)
- F10 (coagulation factor X)
- FGF2 (fibroblast growth factor 2)
- FGFR2 (fibroblast growth factor receptor 2)
- FOXM1 (forkhead box M1)
- FLT1 (fms related receptor tyrosine kinase 1)
- FN1 (fibronectin 1)
- FOSL2 (FOS like 2, AP-1 transcription factor subunit)
- GDF2 (growth differentiation factor 2)
- HAS2 (hyaluronan synthase 2)
- HBG2 (hemoglobin subunit gamma 2)
- CFH (complement factor H)
- HLA-DQB1 (major histocompatibility complex, class II, DQ beta 1)
- HMGN1 (high mobility group nucleosome binding domain 1)
- HOXA5 (homeobox A5)
- HTR2A (5-hydroxytryptamine receptor 2A)
- HTR2B (5-hydroxytryptamine receptor 2B)
- ICAM1 (intercellular adhesion molecule 1)
- IGF1R (insulin like growth factor 1 receptor)
- KCNMB1 (potassium calcium-activated channel subfamily M regulatory beta subunit 1)
- KNG1 (kininogen 1)
- RPSA (ribosomal protein SA)
- LGALS3 (galectin 3)
- LIMK1 (LIM domain kinase 1)
- LOX (lysyl oxidase)
- LRP1 (LDL receptor related protein 1)
- MSH2 (mutS homolog 2)
- NTRK1 (neurotrophic receptor tyrosine kinase 1)
- PDE3B (phosphodiesterase 3B)
- PDGFA (platelet derived growth factor subunit A)
- SERPINA1 (serpin family A member 1)
- PLG (plasminogen)
- POU5F1 (POU class 5 homeobox 1)
- MAPK3 (mitogen-activated protein kinase 3)
- PTGIR (prostaglandin I2 receptor)
- PVR (PVR cell adhesion molecule)
- BRD2 (bromodomain containing 2)
- RNPEP (arginyl aminopeptidase)
- SLC8A1 (solute carrier family 8 member A1)
- SNAI2 (snail family transcriptional repressor 2)
- SNAI1 (snail family transcriptional repressor 1)
- SOD1 (superoxide dismutase 1)
- SOD3 (superoxide dismutase 3)
- SP1 (Sp1 transcription factor)
- SPP1 (secreted phosphoprotein 1)
- ST2 (suppression of tumorigenicity 2)
- STAT5A (signal transducer and activator of transcription 5A)
- STAT5B (signal transducer and activator of transcription 5B)
- DYNLT1 (dynein light chain Tctex-type 1)
- TERC (telomerase RNA component)
- TGFBR3 (transforming growth factor beta receptor 3)
- TIMP1 (TIMP metallopeptidase inhibitor 1)
- TIMP4 (TIMP metallopeptidase inhibitor 4)
- TK1 (thymidine kinase 1)
- TNF (tumor necrosis factor)
- TP53 (tumor protein p53)
- TRPC1 (transient receptor potential cation channel subfamily C member 1)
- TWIST1 (twist family bHLH transcription factor 1)
- VDAC1 (voltage dependent anion channel 1)
- TRPV1 (transient receptor potential cation channel subfamily V member 1)
- VTN (vitronectin)
- YWHAB (tyrosine 3-monooxygenase/tryptophan 5-monooxygenase activation protein beta)
- HYAL2 (hyaluronidase 2)
- HDAC3 (histone deacetylase 3)
- NR1I2 (nuclear receptor subfamily 1 group I member 2)
- ADIPOQ (adiponectin, C1Q and collagen domain containing)
- GDF15 (growth differentiation factor 15)
- NR1H4 (nuclear receptor subfamily 1 group H member 4)
- TCIRG1 (T cell immune regulator 1, ATPase H+ transporting V0 subunit a3)
- FGL2 (fibrinogen like 2)
- PPARGC1A (PPARG coactivator 1 alpha)
- TOPBP1 (DNA topoisomerase II binding protein 1)
- ADAMTS13 (ADAM metallopeptidase with thrombospondin type 1 motif 13)
- DAAM1 (dishevelled associated activator of morphogenesis 1)
- ATL3 (atlastin GTPase 3)
- CLIC4 (CLIC family member 4)
- HPLH1 (hemophagocytic lymphohistiocytosis 1)
- SETD2 (SET domain containing 2, histone lysine methyltransferase)
- IL22 (interleukin 22)
- DYM (dymeclin)
- TRPM7 (transient receptor potential cation channel subfamily M member 7)
- SLC52A1 (solute carrier family 52 member 1)
- ANO1 (anoctamin 1)
- CHDH (choline dehydrogenase)
- MEG3 (maternally expressed 3)
- IL21 (interleukin 21)
- ACE2 (angiotensin converting enzyme 2)
- TRPV4 (transient receptor potential cation channel subfamily V member 4)
- IL33 (interleukin 33)
- SFXN1 (sideroflexin 1)
- PAXIP1-DT (PAXIP1 divergent transcript)
- COPD (Pulmonary disease, chronic obstructive, severe early-onset)
- MIR222 (microRNA 222)
- MIR23A (microRNA 23a)
- MIR29B1 (microRNA 29b-1)
- MIR29B2 (microRNA 29b-2)
- MIR328 (microRNA 328)
- NPS (neuropeptide S)
- POU5F1P3 (POU class 5 homeobox 1 pseudogene 3)
- POU5F1P4 (POU class 5 homeobox 1 pseudogene 4)
- C20orf181 (chromosome 20 putative open reading frame 181)
- LOC107985770

Disease: Idiopathic pulmonary hypertension
UMLS: C0152171
